Organism: Xenopus laevis
Source: Gene Ontology annotations
Aspect: molecular function
Evidence codes: IEA electronic annotation

Genes annotated directly (1):
- lpcat4.S (lysophosphatidylcholine acyltransferase 4 S homeolog): enables, IEA

GO term: 1-acylglycerophosphoserine O-acyltransferase activity
Catalysis of the reaction:a 1-acyl-sn-glycero-3-phospho-L-serine + an acyl-CoA = a 1,2-diacyl-sn-glycero-3-phospho-L-serine + CoA.
Identifier: GO:0106263
Parent terms: is a acyltransferase activity, transferring groups other than amino-acyl groups
